Gene set: decreased osteoclast cell number
Species: Mus musculus (genes given as human orthologs)
Database: Harmonizome dataset MPO Gene-Phenotype Associations
Description: reduced number of the specialized phagocytic cells associated with the absorption and removal of the mineralized matrix of bone tissue (Mammalian Phenotype Ontology, MP_0004985)
Link: http://www.informatics.jax.org/searches/Phat.cgi?id=MP:0004985
Set type: phenotype
Association: gene-phenotype associations from phenotyping studies of knockout mice
Measurement: association by various assays depending on phenotype

Genes (42):
- LRP5 (LDL receptor related protein 5)
- CAMK4 (calcium/calmodulin dependent protein kinase IV)
- NPY2R (neuropeptide Y receptor Y2)
- PTHLH (parathyroid hormone like hormone)
- CCR2 (C-C motif chemokine receptor 2)
- SUCO (SUN domain containing ossification factor)
- KL (klotho)
- COL10A1 (collagen type X alpha 1 chain)
- TMEM64 (transmembrane protein 64)
- C3 (complement C3)
- CEBPB (CCAAT enhancer binding protein beta)
- TNFSF11 (TNF superfamily member 11)
- C3AR1 (complement C3a receptor 1)
- CD47 (CD47 molecule)
- FOS (Fos proto-oncogene, AP-1 transcription factor subunit)
- FARP2 (FERM, ARH/RhoGEF and pleckstrin domain protein 2)
- NOS2 (nitric oxide synthase 2)
- HCST (hematopoietic cell signal transducer)
- SPP1 (secreted phosphoprotein 1)
- ANKRD11 (ankyrin repeat domain 11)
- AGER (advanced glycosylation end-product specific receptor)
- MMP2 (matrix metallopeptidase 2)
- NFKB1 (nuclear factor kappa B subunit 1)
- RASSF2 (Ras association domain family member 2)
- GPR55 (G protein-coupled receptor 55)
- TNFRSF11A (TNF receptor superfamily member 11a)
- ESRRA (estrogen related receptor alpha)
- SQSTM1 (sequestosome 1)
- CSF1 (colony stimulating factor 1)
- MITF (melanocyte inducing transcription factor)
- PTH (parathyroid hormone)
- HIVEP3 (HIVEP zinc finger 3)
- PLCG2 (phospholipase C gamma 2)
- CYP27B1 (cytochrome P450 family 27 subfamily B member 1)
- SPARC (secreted protein acidic and cysteine rich)
- RGS10 (regulator of G protein signaling 10)
- THRA (thyroid hormone receptor alpha)
- MSX2 (msh homeobox 2)
- MC4R (melanocortin 4 receptor)
- C5AR1 (complement C5a receptor 1)
- GAB2 (GRB2 associated binding protein 2)
- CTSV (cathepsin V)
